Organism: Homo sapiens
Source: Probes & Drugs

Targets (5):
- CYP1A2 (cytochrome P450 family 1 subfamily A member 2): biochemical pActivity 4.7
- HPGD (15-hydroxyprostaglandin dehydrogenase): biochemical pActivity 4.45
- KDM4E (lysine demethylase 4E): biochemical pActivity 5.1
- KMT2A (lysine methyltransferase 2A): biochemical pActivity 4.4
- MEN1 (menin 1): biochemical pActivity 4.4

Compound: PD132060
